Organism: Gallus gallus
Source: miEAA, miRBase Seed family mature

microRNAs (1):
- gga-miR-6575-3p

microRNA set: AGUUUUC
